# flap-structured DNA binding

Organism: Schizosaccharomyces pombe
Source: Gene Ontology annotations
Aspect: molecular function
Evidence codes: IBA biological aspect of ancestor; IDA direct assay

Binding to a flap structure in DNA. A DNA flap structure is one in which a single-stranded length of DNA or RNA protrudes from a double-stranded DNA molecule.

Genes annotated directly (4):
- ctp1 (CtIP family endonuclease): enables, IDA PMID:25580577
- cce1 (cruciform cutting endonuclease Cce1): enables, IDA PMID:9857040; IBA
- pfh1 (DNA repair and recombination protein): enables, IDA PMID:30053106
- fan1 (fanconi-associated nuclease 1): enables, IBA

Further genes annotated to more specific terms (1):
- mrc1 (claspin)

Identifier: GO:0070336
Parent terms: is a DNA binding
Child terms with annotated genes: 3'-flap-structured DNA binding (1)
